Transcription factor: SOX4 (SRY-box transcription factor 4)
Species: Homo sapiens
Database: ChEA3 tissue library, liver
Content: genes co-expressed with the factor in samples of this tissue

Co-expressed genes (300):
PLXNA1, UNC5B, RHBDF1, CDC42BPG, ZNF532, FNBP1L, BMF, BCL9L, VANGL2, MAPK13, GULP1, DDR1, AGRN, LRRN1, TMEM51, PLXNA3, SBK1, DUSP4, CMTM4, DBN1, ESRP1, DLG5, CHST3, VAT1, TYRO3,
CACNB3, B4GALT1, CSRNP2, TMEM132A, FSCN2, IGF2BP2, NHSL3, MEX3A, PCDHA11, CTNNA1, PRDM16, SPRING1, PACS1, ARID3A, KLC2, JUP, FGD6, SLC9A1, INAVA, IGSF3, KDM5B, PLEKHG2, ARHGEF17, YKT6, CYTH2,
LRRC1, BOLA2P3, TSPAN14, CCNJ, CD276, PRSS22, DAPK3, AGAP1, MELTF, MARCKS, STX3, ALPK3, USP11, MGAT5, SPINT1, RP5-1187M17.10, CEP170B, MYO6, CASK, PACSIN2, LHFPL2, DVL3, UBE2H, DMPK, RAB11FIP1,
LLGL1, LIMK1, DAGLA, MARK2, ZSWIM4, CBARP, CCDC120, C1QL2, HK2, BNIP5, MEX3C, EPHB4, CABLES2, EXOC7, PRAG1, BRSK1, NECTIN1, NFYA, SCRN1, CLDN6, GTF2IP4, ITGB8, RAI1, FBLIM1, CLSTN1,
SLC7A6, USP54, CSNK1E, CAPN1, COPG2, RP11-1223D19.5, RAB11FIP5, CLIP2, MACC1, CCDC6, BCL2L1, GPC4, GNB1, PRMT2IP, DMKN, TTYH3, PLEKHB2, STC2, GRIP1, ITPR3, NCK2, IL17RD, EFNB2, HNRNPA0, PIP4K2C,
TFCP2L1, SH3RF1, SEMA3A, GJA1, WFS1, QSOX1, LMTK3, CIB2, GPRC5B, TEAD2, SCN5A, PRSS2, TUFT1, TCEAL9, GTF2IRD1, CNNM4, FLNC, ATXN7L3, GPR107, SLC7A1, FMOD, ZNF827, NDP, FAM219A, MAP3K9,
TRPV6, PACS2, MFGE8, HDAC2, ITGA6, HDAC7, PPP2R3A, ENC1, APBB1, SEC61A1, CKAP4, MPZL1, PLEKHA8, PHLDB1, ARHGAP8, MIER2, LRRC41, APLP2, FZD7, ZBED4, ENAH, GRB7, SLC9D1, ARCN1, TM9SF4,
SRC, SYNJ2, SPINDOC, SOX2, TMEM87B, ABCC10, PLAGL2, ZNF229, ITM2C, FLII, DLG3, PVR, NT5DC2, ANXA11, BICDL2, VPS35, ATP13A2, MAGED2, DNAJB5, CFAP95, DSP, IGDCC4, PEDS1, CSNK1D, SPPL3,
WDR1, GLIS2, LPAR2, ANKS6, LASP1, SFXN3, JAG2, STK39, STK24, ZFHX2, AHCYL1, PYGB, LFNG, USP22, SUSD6, GNAS, NCKAP1, FAM174B, ZDHHC7, SMTN, PTTG1IP, CTTN, SF3B2, CTD-2105E13.6, XPR1,
GAL3ST3, INPPL1, KDM5C, TMEFF1, GDI1, PGAP6, CADM4, ST14, SLC37A3, PTHLH, ERMP1, IGF2BP1, PAPSS1, TNFRSF21, ADAM2, GFPT1, CTNND1, LARGE2, PKDCC, ST8SIA2, PTPN13, DYNC1I2, CENPVL3, CREB3L2, TFAMP1,
ARHGEF18, VPS37C, KRTAP1-5, TPRN, NUAK2, ATP2C2, SALL2, ARID3B, LAMB1, TUBB2B, LRCH2, RBM11, CELA3A, DMRTC1B, EPHB3, CDK16, EXOC6B, IL12A, LZTS2, EPHX3, TMEM200A, SINHCAF, ACLY, NSUN7, SPNS2,
TTC29, WNT9A, RNF39, MDFI, FTH1, CBFA2T2, SEC24C, TNNT2, LRATD1, SLC45A4, RPTN, DCBLD1, PAX7, CUL7, TTC3, RAB34, C6orf132, CTPS2, TOP6BL, SIPA1L3, LRRC15, ESYT3, KLK12, CYSRT1, MAP9
